cell communication
Caenorhabditis elegans, Gene Ontology annotations

Any process that mediates interactions between a cell and its surroundings. Encompasses interactions such as signaling or attachment between one cell and another cell, between a cell and an extracellular matrix, or between a cell and any other aspect of its environment.

Identifier: GO:0007154
Parent terms: is a cellular process
Child terms with annotated genes: signal transduction (1839); cell-cell signaling (224); transmission of nerve impulse (1)
Aspect: biological process
Further genes annotated only to more specific terms: 1950
Evidence codes: IEA electronic annotation; ISS sequence or structural similarity

Genes annotated directly (3):
- grd-7 (Ground-like domain-containing protein): involved in, ISS PMID:10523520
- wrt-5 (Warthog protein 5): involved in, ISS PMID:10523520
- grd-5 (Ground-like domain-containing protein): involved in, ISS PMID:10523520

Genes annotated directly: involved in, IEA (16):
- ncx-2 (Calx-beta domain-containing protein;Sodium/calcium exchanger membrane region domain-containing protein)
- abl-1 (F-actin binding domain-containing protein;Tyrosine-protein kinase;Tyrosine-protein kinase abl-1)
- dsl-1 (Delta-like protein dsl-1)
- unc-43 (Calcium/calmodulin-dependent protein kinase II association-domain domain-containing protein;Calcium/calmodulin-dependent protein kinase type II)
- dsl-6 (Delta-like protein)
- lag-2 (Protein lag-2)
- apx-1 (Anterior pharynx in excess protein 1;Delta-like protein;EGF-like domain-containing protein)
- lis-1 (Lissencephaly-1 homolog)
- ncx-3 (Calx-beta domain-containing protein)
- pde-4 (Phosphodiesterase;putative 3',5'-cyclic-AMP phosphodiesterase pde-4)
- dsl-5 (Delta-like protein)
- dsl-3 (Delta-like protein)
- dsl-4 (Delta-like protein)
- dsl-7 (Delta-like protein)
- arg-1 (Delta-like protein)
- dsl-2 (Delta-like protein)
